Organism: Homo sapiens
Source: Harmonizome dataset GO Molecular Function Annotations 2025
Set type: molecular function
Association: gene-molecular function associations from curated gene annotations
Measurement: association by literature curation

Genes (14):
C1QBP, CD44, CEMIP, CHODL, HYAL2, IMPG1, IMPG2, ITIH1, ITIH2, LAYN, LYVE1, STAB2, TNFAIP6, USP17L24

Gene set: hyaluronic acid binding
Interacting selectively and non-covalently with hyaluronic acid, a polymer composed of repeating dimeric units of glucuronic acid and N-acetyl glucosamine. (Gene Ontology, GO_0005540)
Link: http://amigo.geneontology.org/amigo/term/GO:0005540
